TMC4
Homo sapiens, Harmonizome dataset Pathway Commons Protein-Protein Interactions

transmembrane channel-like 4.  (NCBI Entrez Gene Database, 147798)

Link: http://www.ncbi.nlm.nih.gov/gene/147798
Set type: interacting protein
Association: protein-protein associations from low-throughput or high-throughput protein-protein interaction data
Measurement: association by data aggregation

Genes (10):
ANXA2, CIP2A, FLT1, MTCL2, ROBO4, S100A9, SCARB1, SERPINB12, TMCO4, TMEM245
